Organism: Homo sapiens
Source: miEAA, miRTarBase mature

microRNAs (41):
hsa-let-7a-5p, hsa-miR-106a-5p, hsa-miR-106b-5p, hsa-miR-17-5p, hsa-miR-186-5p, hsa-miR-192-5p, hsa-miR-20a-5p, hsa-miR-20b-5p, hsa-miR-215-5p, hsa-miR-27b-5p, hsa-miR-30a-5p, hsa-miR-30b-5p, hsa-miR-30c-5p, hsa-miR-30d-5p, hsa-miR-30e-5p, hsa-miR-3140-5p, hsa-miR-32-5p, hsa-miR-3672, hsa-miR-375-3p, hsa-miR-4329, hsa-miR-4495, hsa-miR-513b-5p, hsa-miR-519a-3p, hsa-miR-519b-3p, hsa-miR-519c-3p,
hsa-miR-519d-3p, hsa-miR-526b-3p, hsa-miR-548az-5p, hsa-miR-548t-5p, hsa-miR-556-5p, hsa-miR-5589-3p, hsa-miR-590-3p, hsa-miR-627-3p, hsa-miR-676-5p, hsa-miR-6864-3p, hsa-miR-802, hsa-miR-8055, hsa-miR-873-3p, hsa-miR-92a-3p, hsa-miR-92b-3p, hsa-miR-93-5p

microRNA set: PHTF2
